Gene set: CAST
Species: Homo sapiens
Database: Harmonizome dataset NURSA Protein-Protein Interactions
Description: calpastatin. The protein encoded by this gene is an endogenous calpain (calcium-dependent cysteine protease) inhibitor. It consists of an N-terminal domain L and four repetitive calpain-inhibition domains (domains 1-4), and it is involved in the proteolysis of amyloid precursor protein. The calpain/calpastatin system is involved in numerous membrane fusion events, such as neural vesicle exocytosis and platelet and red-cell aggregation. The encoded protein is also thought to affect the expression levels of genes encoding structural or regulatory proteins. Alternatively spliced transcript variants encoding different isoforms have been described. [provided by RefSeq, Jun 2010] (NCBI Entrez Gene Database, 831)
Link: http://www.ncbi.nlm.nih.gov/gene/831
Set type: interacting protein
Association: protein-protein associations by co-occurrence of proteins in complexes recovered using IP-MS
Measurement: protein complex by immuno-precipitation followed by mass spectrometry

Genes (4):
H2BC3, DDX19B, ST13, PPIL3
